Disease: developmental delay, hypotonia, and impaired language
Species: Xenopus laevis
Database: Alliance of Genome Resources disease annotations
Description: An autosomal dominant intellectual developmental disorder characterized by variably impaired intellectual development usually with hypotonia, mild motor delay, and language difficulties that has material basis in heterozygous mutation in the FBXW7 gene on chromosome 4q31.
Identifier: DOID:0070420
Synonyms: DEDHIL; FBXW7-RELATED CONDITION
Parent terms: is a autosomal dominant intellectual developmental disorder; is a Language Development Disorders; is a Muscle Hypotonia; is a Developmental Disabilities
Evidence codes: IEA electronic annotation

Associated genes (2):
- fbxw7.S (F-box and WD repeat domain containing 7 S homeolog): implicated via orthology, IEA based on FBXW7 (Hsa)
- fbxw7.L (F-box and WD repeat domain containing 7 L homeolog): implicated via orthology, IEA based on FBXW7 (Hsa)
